Organism: Homo sapiens
Source: ChEA3 tissue library, colon
Content: genes co-expressed with the factor in samples of this tissue

Co-expressed genes (300):
RP4-641G12.4, RP3-340B19.2, PPIAP13, FTLP15, ABC13-47656900H15.1, SUB1P1, RBPJP6, TPT1P8, ZIK1, RP11-20O24.4, MEP1AP4, SMARCAL1, AMD1P1, RP11-242C24.2, GRAMD4P7, CTAGE11P, ZNF433, AC090804.1, SLC25A35, GAPDHP32, RP11-389O22.5, PKMP1, YIPF7, RPS24P17, UBE2NP1,
CTD-2518G19.1, RPL7AP31, EEF1B2P4, RP11-889L3.4, TRAV13-2, NAP1L4P3, RAB1C, RP11-416L21.1, RP11-553E24.1, AC073063.10, BTF3P9, RNFT1P3, FTOP1, RP11-201K10.3, AP000361.2, SEPHS1P4, RP1-15D7.1, CDC42P5, SNX19P3, RRM2P3, MKI67P1, RP11-436H11.1, RP11-306I1.1, RP13-444K19.1, RPL30P5,
HNRNPA1P69, RPSAP74, RPL30P3, UBBP3, CNN3P1, RPL10AP5, RPS15AP3, RP11-84H6.1, RP11-452K20.1, OSTF1P1, EI24P1, RPL35AP, RPL23AP95, RP11-280O24.3, SLC25A6P1, RPS3AP4, RP11-429H5.1, RP11-485C11.1, RP11-25I15.1, RP11-449L13.2, AL121578.5, VPS26AP1, AC104843.4, CBX3P8, RP11-643N23.2,
RP11-64C12.9, RP11-158O16.1, IMMTP1, RP11-341D18.2, RP11-554D15.2, RPL23AP12, RARRES2P7, GS1-590J6.2, RPL36P18, TXNP3, HMGB1P42, IGKV2D-38, KCTD9P2, COXFA4P2, RP11-441A11.1, RP11-304F15.5, RPLP0P11, RPL23AP97, AC104306.1, NT5C1B-RDH14, RP11-569A2.2, BCAS2P3, VTA1P2, CDK5P1, RP11-275I14.2,
RP11-432F4.2, RP11-359H18.2, GK2, IGHV3-37, RP11-478B9.3, HMGB1P27, RPS8P6, AC055733.1, RP11-215D10.1, CTD-2651C21.3, RP11-147I11.1, AC068831.17, SEPHS1P7, RPL7P41, RP11-415D17.1, AQP7P1, PROKR1, RPSAP40, RP11-1212A22.7, RPL36AP43, RP11-259P15.4, TPT1P5, RPL21P41, RP11-7D5.2, RPL17P49,
RP11-413E6.11, RP11-4K3__A.3, RPS10P20, RPS26P43, PRSS3P5, ATP6V0E1P2, AC009948.7, RP11-676M6.1, CTD-2325K12.1, KB-1517D11.2, RP5-827C21.1, PGAM1P2, BTF3P15, KCNQ3, RPS26P52, ZNF725P, RP11-157D18.2, RPS6P16, RP11-58A11.2, RBMY2FP, RP11-11M20.2, ASB16, RPL34P6, RPSAP29, PRELID1P2,
RPL7AP26, CHCHD2P11, CTB-134H23.2, PTGES3P2, RPL7AP25, AC019097.7, AC003080.4, EIF4A1P7, RP11-807H22.6, AB019441.29, HNRNPA1P27, BTF3P4, RP11-747H12.5, RP11-6K23.1, RPS26P13, RP11-925D8.1, KB-1562D12.3, RP11-314A20.1, TIMM8AP1, RP11-367G18.2, PRKAR1AP1, RP11-33A14.3, RP4-740C4.5, RP11-325P15.2, SDHCP2,
KRT18P39, RP11-511B7.1, RP11-851M3.1, RP1-292B18.1, PRPF38AP1, HMGN2P7, IGKV1OR1-1, RP11-692C23.1, CCER2, CCT7P2, RPL12P21, RP11-558O12.1, KLF7P1, AC007163.1, RP3-347M6.1, RP11-959F10.5, RPL19P1, SCN10A, AC004951.5, TUBB8P7, RP1-144F13.4, RP11-351I21.6, SUPT20HL1, KCTD9P5, RPL17P41,
CTD-2514C3.1, KRT18P28, RP4-604A21.1, RPL7P13, NUTF2P2, RP11-198M15.1, RP5-837J1.1, HNRNPCP2, RPL27AP8, FP325317.1, TRIM62, RPS20P10, RP11-501C14.9, TPT1P12, IZUMO4, CLCNKB, AC094019.4, EEF1B2P6, RPL9P3, IGLVI-56, RP3-334F4.2, GARIN2, RP11-321A17.3, IGKV1OR2-118, VDAC1P1,
RP11-266L9.4, CH17-128G5.1, RP11-215A21.2, RPL12P10, RP11-479O9.3, CTD-2192J16.15, ATP5F1AP1, CHRNE, TRAPPC6A, AC092155.1, RPL7AP8, GAPDHP25, RPL35P2, RP11-215P8.1, CTBP2P8, RPL26P19, EEF1B2P2, RP1-13D10.5, RP11-244J10.1, RPS26P31, CTC-435M10.3, CXADRP3, AC000089.3, RPL12P38, RP11-307L3.2,
CORO7-PAM16, RPS12P26, RPS6P25, HNRNPA1P42, OR52P1, NHP2P1, RPL5P4, RP11-544O24.2, MTND2P31, RP11-83M16.3, AC079807.3, RP11-874G11.1, RP11-1180F24.1, AK4P6, CNTD1, RP11-262D11.2, XRCC6P4, TRDV1, RP11-319C21.1, RP3-336K20__B.2, CTD-2547L16.3, RPSAP54, AC016734.2, ADAM1B, PHB1P11,
RP11-213G2.5, CLCNKA, RPS12P21, RPL7AP4, NMD3P1, NEK2P4, CTD-2049O17.1, ADGRF5P1, GLRXP3, MTX1LP, HAUS8, GEMIN8, PABPC1P1, SKA2P1, RP11-307F22.2, RP1-95L4.3, HMGB1P41, RPL7L1P8, SFTA3, MFSD2B, CTD-2184D3.1, RP11-681N23.1, AP000705.8, AZU1, SLC35G5

Transcription factor: TBPL2 (TATA-box binding protein like 2)
